Compound: PRIMAPERONE
Species: Homo sapiens
Database: Probes & Drugs

Targets (4):
- EIS: biochemical pActivity 6.21
- HTR2A (5-hydroxytryptamine receptor 2A): biochemical pActivity 6.85
- HTR2B (5-hydroxytryptamine receptor 2B): biochemical pActivity 6.85
- HTR2C (5-hydroxytryptamine receptor 2C): biochemical pActivity 6.85
